# endothelin receptor activity

Organism: Rattus norvegicus
Source: Gene Ontology annotations
Aspect: molecular function
Evidence codes: IBA biological aspect of ancestor; IDA direct assay; IEA electronic annotation; IMP mutant phenotype; ISO sequence orthology; ISS sequence or structural similarity; TAS traceable author statement

Combining with endothelin and transmitting the signal across the membrane by activating an associated G-protein; promotes the exchange of GDP for GTP on the alpha subunit of a heterotrimeric G-protein complex.

Genes annotated directly (3):
- Ednrb (endothelin receptor type B): enables, TAS PMID:11709437; IDA PMID:2175397; IEA; IBA; 1 more
- Dear (dual endothelin 1, angiotensin II receptor): enables, IMP PMID:9508787; ISS
- Ednra (endothelin receptor type A): enables, TAS PMID:11709437; IDA PMID:1849646; IEA; IBA; 1 more

Identifier: GO:0004962
Parent terms: is a G protein-coupled peptide receptor activity
